# ANISOMYCIN

Organism: Homo sapiens
Source: DGIdb

Targets (5):
- NFE2L2 (NFE2 like bZIP transcription factor 2): DTC
- SMAD3 (SMAD family member 3): DTC
- ATAD5 (ATPase family AAA domain containing 5): DTC
- PAX8 (paired box 8): DTC
- IDH1 (isocitrate dehydrogenase (NADP(+)) 1): DTC
